Disease: Carnitine Palmitoyltransferase II Deficiency, Lethal Neonatal
Species: Homo sapiens
Database: Rat Genome Database disease ontology annotations
Identifier: DOID:9001501
Synonyms: Carnitine Palmitoyltransferase II Deficiency, Antenatal; Carnitine Palmitoyltransferase II Deficiency, Neonatal; CARNITINE PALMITOYL TRANSFERASE II DEFICIENCY, NEONATAL FORM; CPT2 Deficiency, Lethal Neonatal; CPT II Deficiency, Lethal Neonatal
Parent terms: is a carnitine palmitoyltransferase II deficiency; is a mitochondrial metabolism disease; is a Infant, Newborn, Diseases
Evidence codes: EXP inferred from experiment; IAGP association of genotype and phenotype

Genes annotated directly (1):
- CPT2 (carnitine palmitoyltransferase 2): EXP from CTD; IAGP from ClinVar; IAGP from OMIM; 11 more
